Gene set: Cartilaginous cancer
Species: Homo sapiens
Database: Enrichr library Rare Diseases AutoRIF ARCHS4 Predictions
Set type: genes associated with a disease
Resource: https://amp.pharm.mssm.edu/geneshot/

Genes (200):
COL6A1, CYFIP1, ZDHHC5, TJP2, EPAS1, NUCB1, SDC4, PTTG1IP, ABCD1, EMP1, ZC3H7B, FSTL1, LMNA, P4HB, CNOT12, ATP13A3, SQSTM1, PLOD3, NDST1, LRP1, ADAM9, STEAP3, ABL1, GAS6, GPR107,
WDR1, MYO1E, RRBP1, C1R, CHPF2, UBE2Z, NCOR2, PLEKHM2, RAB5C, FLNA, ENG, ARHGAP31, ABCC1, PFKFB3, ACTN1, METRNL, MGAT1, TFE3, TIMP2, HEG1, FNDC3B, SELENON, FLII, SLC4A2, ICAM1,
CHMP4B, EHD2, FKBP10, NIBAN2, SZRD1, IL13RA1, MXRA8, PPARD, SRC, PDCD1LG2, TMEM214, TSPAN4, CRTAP, COL18A1, SEPTIN9, GNS, ITGB1, PALM2AKAP2, IGFBP4, SLC39A7, FOSL2, SHC1, GANAB, SLC39A14, LAMB1,
CALR, C4A, CHPF, OSMR, DRAM1, TNIP1, SORBS3, ZC3H12A, CAPNS1, CKAP4, CD81, TTYH3, MYO1C, CD276, CTSB, FN1, SH3BP4, EFEMP2, TAOK2, TPM4, SDF4, LAMB2, SUPT6H, TRIP10, ARHGEF11,
SH3PXD2B, APLP2, TRAM2, TICAM1, CLIC4, PLAUR, BMP1, TNS3, HDLBP, ACTN4, EMILIN1, CTNNA1, SH3PXD2A, NID1, MOGS, NOMO2, MYOF, EXT1, CLPTM1, RAB11FIP5, GALNT2, ITGB5, SEC61A1, LRRC59, PLXNB2,
SERPINH1, C1S, SPSB1, ANXA5, NOMO1, PDGFRB, GRINA, CD151, INF2, LAMP1, CDC42BPB, SPHK1, CTSZ, POFUT2, RCN3, PLOD1, CTNND1, LAMC1, PXDC1, CCN1, COL6A2, PTK7, ANKRD52, SLC12A4, MAPKAPK2,
HTRA1, APH1A, SNX9, IER3, PLXND1, MMP19, ECE1, MMP14, NAGLU, EVC, MGAT4B, MYO1B, NFE2L1, OAF, TMEM63B, FURIN, CYB5R3, CFB, LTBP2, KIRREL1, SNX33, LOXL2, H6PD, MRC2, GAA,
CALU, GNG12, ERF, EIF4G1, NECTIN2, TMBIM1, MYH9, GRN, PARVA, PXDN, PVR, CDC42EP1, LASP1, ISY1-RAB43, ATRN, AKT1S1, FAM20C, SURF4, ANO6, SLC39A13, CTSA, RHOC, COL16A1, DAG1, TM9SF4
